utilization of carbon source: decreased (glucose)
Candida albicans SC5314, Candida Genome Database phenotype annotations

Parent terms: is a utilization of carbon source: decreased

Genes whose perturbation gives this phenotype (1):
- HXK2 (hexokinase 2): null, homozygous diploid, classical genetics PMID:30858840; null, homozygous diploid, classical genetics PMID:32612591
